heterochromatin island
Candida albicans SC5314, Gene Ontology annotations

A region of facultative heterochromatin formed dynamically at specific loci in response to environmental signals, independently of RNAi.

Identifier: GO:1990342
Parent terms: is a heterochromatin
Aspect: cellular component
Evidence codes: IEA electronic annotation

Genes annotated directly (3):
- HDA1 (histone deacetylase): located in, IEA
- RRP6 (exosome nuclease subunit): located in, IEA
- CAALFM_C407220CA (cohesin-loading factor complex subunit): located in, IEA
